Cell type: Cardiomyocyte, Heart muscle
Species: Homo sapiens
Database: CellMarker 2.0
Cell Ontology: CL:0000746
Papers: In Vivo Generation of Post-infarct Human Cardiac Muscle by Laminin-Promoted Cardiovascular Progenitors. Cell reports 2019 (PMID 30893597) | Profiling chromatin states using single-cell itChIP-seq. Nature cell biology 2019 (PMID 31481796) | SARS-CoV-2 Infection Induces Ferroptosis of Sinoatrial Node Pacemaker Cells. Circulation research 2022 (PMID 35255712)
Tissue: Heart muscle
Condition: normal

Marker genes (8):
- ACTC1 (actin alpha cardiac muscle 1): experiment (PMID 30893597)
- IRX4 (iroquois homeobox 4): experiment (PMID 35255712)
- MYH7 (myosin heavy chain 7): experiment (PMID 30893597, 35255712)
- MYL2 (myosin light chain 2): experiment (PMID 35255712)
- MYL7 (myosin light chain 7): experiment (PMID 31481796)
- SCN5A (sodium voltage-gated channel alpha subunit 5): experiment (PMID 35255712)
- SIRPA (signal regulatory protein alpha): experiment (PMID 30893597)
- TNNT2 (troponin T2, cardiac type): experiment (PMID 30893597)
